Organism: Saccharomyces cerevisiae
Source: YeastEnrichr library GO Biological Process 2018
Set type: genes annotated to a Gene Ontology biological process

Genes (34):
AUR1, CRD1, CST26, DDL1, DPP1, ERG9, GPT2, INO2, INO4, IPT1, KEI1, LPP1, MLG1, MUM3, OPI1, PAH1, PDR16, PDR17, PLB1, PLB2, PLC1, SCS2, SCS22, SCS3, SCS7,
SCT1, SPO14, TAZ1, TGL4, TLG2, URA7, URA8, YFT2, YPK1

Set: phospholipid metabolic process (GO:0006644)
